# SNAPC5 (small nuclear RNA activating complex polypeptide 5)

Organism: Homo sapiens
Source: ChEA3, ARCHS4 co-expression library
Content: the 300 genes whose expression follows the factor's most closely across public RNA-seq samples

Co-expressed genes (300):
ATP5MC1, COX5A, TOMM5, NME1, LSM3, PFDN2, TMEM258, FTH1P23, UQCR10, ABCD1P5, CBX3P9, ROMO1, COXFA4, PRKACG, FTH1P10, PSMB1, ATP5MK, ATP5PO, MRPL51, FGF6, SNRPG, CNPY2, SNRPD2, PARK7, COX7A2,
ANAPC11, MRPL13, NDUFV2, CKS1B, NDUFA6, RBX1, PSMA4, MRPL22, MRPL21, MRPL11, PSMA7, SRP14, POMP, UQCRQ, NOP10, PTENP1, PHPT1, POLR2F, NDUFS5, ATP5MG, COX14, COX7B, NDUFB8, EEF1E1, PSMB5,
NHP2, MRPS18C, DAD1, OR10J3, NDUFB3, PSMB3, CDC42BPB, TIMM10, ZC3H7B, PSMA2, SNU13, MINK1, COA3, HSPE1, PRRC2A, UQCR11, NDUFC2-KCTD14, TIMM8B, NDUFC2, SSBP1, UPF1, COX6A1, HINT1, NDUFAB1, MYH9,
NDUFA12, RRM2P2, ATXN7L3, TAOK2, COX17, TXNDC17, ELOB, U2AF2, ATP5MF, MRPS21, NDUFB6, DNM2, MRPL55, TLN1, YIF1A, INPPL1, HSD17B10, TRMT112, CISD1, MRPS7, NDUFA13, RPL38, NDUFA2, GNG5, EIF6,
CENPN, NFE2L1, PSMB7, PBX2, ADD1, GNB1, NDUFAF4, ATP5ME, LAMTOR5, BLTP2, PSMB2, SRRM2, PRKCSH, TPI1, TMEM14B, VPS29, GTF3C6, COX5B, SREBF2, ATP5PB, SKI, SOD1, UBE2L3, TRAPPC2L, COX5AP2,
PDCD5, GANAB, CMC2, MRPL36, NDUFB2, PLXNB2, NACC1, NDUFB4, EXOSC8, HNRNPUL1, MRPL27, BRK1, PSMB6, ATP5MC1P3, SUPT6H, RPL26L1, DGUOK, COX4I1, RPL15, COX16, SMIM26, HNRNPL, ATP5PF, ARHGEF11, TMEM259,
BRIX1, SEM1, PRRC2B, POLR2I, PTCHD3, EBP, POLR2G, SNRPC, RNF181, SERF2, PSMD14, CDK2AP2, DPP8, MIX23, NDUFA11, POLR2J, EXOSC3, MRPL57, TMEM126A, RPL6P27, DPY30, PMS2, MPRIP, LSM5, SH3BP5L,
BAG6, KDM5C, COX6B1, ACIN1, BOLA3, PPP6R1, SNRNP70, SEC61B, TBC1D9B, TIMM17B, MYO9B, KRTCAP2, SLIRP, EEF2, SF3B5, DTYMK, EMG1, NEDD8, ATP5F1C, UQCC2, HMGA1P3, UFD1, TMEM147, MRPL18, GTF2A2,
NDST1, RPP21, CHD3, MRPL40, SF3B6, ABL1, SNRPF, EMC4, DPPA2, CIC, PAM16, LENG8, NAA38, BTBD2, LASP1, POP7, SUMO1, SKP1, SBF1, UCHL3, AKT1, PRPF8, DHH, INTS1, ANKRD52,
COPS6, GNAI2, NDUFAF3, CWC15, EPO, LAMTOR2, DNAJC8, NUCB1, SEC16A, PSPH, STRN4, NOP9, PSMC2, JAGN1, DLST, PRELID1, NDUFA7, PIR, HDLBP, COMMD6, SNRPD3, PPP1R12C, MRPS23, PPP1R9B, RAPGEF1,
PFDN1, SMG5, HNRNPUL2-BSCL2, NDUFA1, ARHGEF2, MGAT4B, NDUFB10, LAMP1, GNB2, NDUFC1, CNOT12, ISY1-RAB43, TOMM6, CACYBP, PPP1CA, NDUFA9, SEC61G, ATP5IF1, TNRC18, FBRS, MRPL47, FLNA, UBL5, PSMA1, DNAJC19,
GTF3C1, PNPLA6, EMC6, FAM120A, TCF20, SNRPD1, PRDX1, ERGIC1, ECH1, PLCB3, PCNX3, ATN1, SPTAN1, NOL7, TRIO, GPR107, APP, ZFAND3, SCAF1, MPC2, FBXL19, THPO, MRPL52, MRPL33, TRIP12
